# ATP-dependent polydeoxyribonucleotide 5'-hydroxyl-kinase activity

Organism: Dictyostelium discoideum
Source: Gene Ontology annotations
Aspect: molecular function
Evidence codes: IBA biological aspect of ancestor; ISS sequence or structural similarity

Catalysis of the reaction: ATP + 5'-dephospho-DNA = ADP + 5'-phospho-DNA.

Genes annotated directly (3):
- DDB_G0282695 (hypothetical protein): enables, IBA
- PNKP (SAP DNA-binding domain-containing protein): enables, IBA
- nol9 (NUC156 family protein): enables, ISS

Identifier: GO:0046404
Synonyms: ATP-dependent DNA kinase activity
Parent terms: is a ATP-dependent polynucleotide 5'-hydroxyl-kinase activity
